# abnormal bone resorption

Organism: Mus musculus
Source: Mouse Genome Informatics, Mammalian Phenotype annotations of single-gene genotypes

anomaly in the process of degrading the organic and inorganic phases of bone by absorption, usually by the abnormal function or by absence of osteoclasts

Genes whose perturbation gives this phenotype (3):
- Jak1 (Janus kinase 1): Jak1<M1Mhda>/Jak1<+> PMID:23791841
- Adrb2 (adrenergic receptor, beta 2): Adrb2<tm1Bkk>/Adrb2<tm1Bkk> PMID:15724149; Adrb2<tm1Bkk>/Adrb2<+> PMID:15724149
- Ctsk (cathepsin K): Ctsk<tm1Ypl>/Ctsk<tm1Ypl> PMID:17210673

Further genes annotated to more specific terms (72):
Cd47, Slc24a3, Kl, Iapp, Stat1, Siglec15, Thra, Gab2, Snx10, Tmem178, hydro, Cebpb, Plekhm1, Wwox, Ifngr1, Clcn7, Sfrp4, Ccdc154, Csf1r, Ciita, Lrp5, Spp1, Inpp4b, Cnot3, Tcirg1,
Pls3, Il1r1, Tmem64, Pmepa1, Il20ra, Scube3, Cyp19a1, Tnfsf11, Bbln, Col1a1, Nos2, Tob2, Ager, Nlrp3, Lif, Traf6, Gsk3b, Bmal1, Ibsp, Ostm1, Notch2, Fndc5, Tyrobp, Rab33b, Ppard,
Rin3, Farp2, Spon1, Fosl2, Syk, Gt(ROSA)26Sor, Alpl, Ncoa1, Hivep3, Dpp3, Esrra, Lrrk1, Gnptab, Cldn18, Phex, Gpr65, Cd68, Csf1, Usp1, Src, Cnmd, Atp6v0d2

Identifier: MP:0004945
Parent terms: is a abnormal bone remodeling
Child terms with annotated genes: failure of bone resorption (5); increased bone resorption (32); decreased bone resorption (37)
